GO term: negative regulation of exit from mitosis
Species: Macaca mulatta
Database: Gene Ontology annotations
Description: Any process involved in the inhibition of progression from anaphase/telophase (high mitotic CDK activity) to G1 (low mitotic CDK activity).
Identifier: GO:0001100
Synonyms: down regulation of exit from mitosis; down-regulation of exit from mitosis; downregulation of exit from mitosis
Parent terms: is a regulation of exit from mitosis; is a negative regulation of mitotic cell cycle phase transition
Regulates: negatively regulates exit from mitosis
Aspect: biological process
Evidence codes: IEA electronic annotation

Genes annotated directly (1):
- RGCC (regulator of cell cycle): involved in, IEA
